Olig3 (oligodendrocyte transcription factor 3)
Mus musculus, DoRothEA, low-confidence levels D and E

Confidence scale: A (highest, curated) to E (lowest, predicted from motifs or co-expression)

Confidence E, positive mode of regulation (347):
2310022A10Rik 2410004B18Rik 2510002D24Rik 4930503L19Rik 4930524B15Rik Aacs Aasdhppt Abca1 Abca5 Abi1 Acaca Acad11 Acsm1 Adam32 Adgrb3 Adgrl3 Akr1d1 Alas2 Aldh1a2 Als2cl Ankar Ankhd1 Ankrd17 Ap3d1 Arhgap42
Arid4b Arsb Ascl4 Atf7ip Atp1a1 Atp6v1b2 Atxn3 Axin2 Babam2 BC051142 Bfar Bnip3l Boc Brwd1 Cast Cc2d1b Ccdc112 Ccdc150 Ccdc187 Ccdc91 Cd3g Cd6 Cd84 Cdc14a Cdc42bpa
Cdh2 Cdyl Cerkl Cfap69 Cfap70 Chmp3 Chrnb4 Clk4 Cmtm7 Cnbd2 Col6a5 Coq5 Cr2 Cracd Crat Csmd3 Csrnp3 Cul1 Cul4b Cyb561a3 Cyp2d10 Cyp2d11 Cyp2d12 Cyp2d22 Cyp2d26
Cyp2d34 Cyp2d40 Cyp2d9 D130043K22Rik D930020B18Rik Dab1 Dad1 Ddx4 Defb13 Dgat2l6 Dhx37 Dhx38 Dmd Dsg1a Dsg1b Dsg1c Dym Efcab6 Eif4enif1 Eif4g3 Elf4 Elmo2 Emb Epb41 Ephx4
Ergic1 Eri3 Fam149a Fam162a Fam163b Fam193b Fam227b Fam229b Fap Fastkd2 Fbf1 Fbxo4 Fhl5 Fmn2 Frem1 Frey1 Frg2f1 Frmpd2 Fyn Gask1b Gjb6 Gng2 Golgb1 Gpr19 Gramd2a
Grb14 Gzmk Hadhb Has1 Helz Hgd Hira Hnf4g Hoxa9 Ica1l Ide Ift57 Igsf21 Ikzf4 Il17f Il18rap Inip Iqgap2 Jakmip3 Katnbl1 Kdm7a Kifc1 Kifc5b Klhl2 Krt28
Lair1 Lcp1 Lpcat3 Lpo Lrch3 Lrrc17 Lrrc74a Mansc1 Map2 Mapt Marchf11 Maskbp3 Mbnl1 Mbnl2 Mcmdc2 Mcts1 Mdh1b Med15 Mei1 Melk Mff Mfn1 Mief1 Mix23 Mpdz
Mras Mrln Mroh9 Mrpl19 Mtus1 Myh15 Myo18b Nav2 Ncoa4 Ndst1 Ndufs1 Neurod1 Nfatc2ip Nfrkb Nlrc4 Nlrc5 Nlrp4a Nlrp4b Nlrp4c Nlrp4e Nlrp4f Nrep Nrxn3 Nsun6 Nup50
Nup50l Nup93 Or10h28 Or5j3 Or5v1 Or5v1b Or7a36 Or7a38 Or7a40 Or7a42 Or8h10 Or8h7 Or8h8 Or8h9 Orc3 Otc Ovch2 Pacrg Pacs1 Palmd Paqr7 Parp14 Pcdhgc3 Pcgf5 Pclo
Pcnx4 Pcsk2 Pde4c Pdpn Pfkfb1 Piezo2 Pkp2 Pla1a Plekhb2 Pls3 Poln Pomp Ppargc1b Ppt1 Prl Prrt3 Psme4 Ptprj Rabggtb Radx Ralgps1 Rangap1 Rapgef4 Rbbp5 Rfx7
Rgs21 Rin1 Rnf220 Robo2 Rptn Rrn3 Rxrg Samsn1 Scaper Scn11a Serpina1a Serpina1b Serpina1c Serpina1d Serpina1e Serpinb11 Sh3kbp1 Shc4 Shisa5 Shroom2 Sik3 Sike1 Sipa1 Slain1 Slc24a5
Slc25a30 Slc26a7 Slc36a1 Slc45a4 Slc4a8 Slc6a13 Sowaha Spint3 Spty2d1 St7 Stam Star Stk31 Stx6 Sun3 Syne2 Sytl4 Tada2a Taf7l Taf7l2 Tal2 Tbx15 Tceanc Tcf12 Thpo
Tial1 Timmdc1 Tjp2 Tlk1 Tlr3 Tmem260 Tmem266 Tmem45a Tmem45a2 Tmprss2 Tnn Top2b Tox2 Trappc6b Trim2 Trmt1l Trp53i11 Trpc3 Tshz2 Ttc21b Uba5 Ubac2 Ugt1a2 Ugt1a5 Upf2
Usp34 Usp40 Utp15 Vrk2 Vsnl1 Wdpcp Wnt4 Ylpm1 Zbtb20 Zdhhc7 Zfp106 Zfp189 Zfp260 Zfp280c Zfp36l1 Zfp457 Zfp595 Zfp738 Zfp827 Zfp953 Zkscan7 Zyg11b
